# negative regulation of epithelial cell differentiation

Organism: Bos taurus
Source: Gene Ontology annotations
Aspect: biological process
Evidence codes: IEA electronic annotation

Any process that stops, prevents, or reduces the frequency, rate or extent of epithelial cell differentiation.

Genes annotated directly (2):
- DLL1 (delta like canonical Notch ligand 1): involved in, IEA
- OSR1 (odd-skipped related transcription factor 1): involved in, IEA

Further genes annotated to more specific terms (15):
- ACVRL1 (activin A receptor like type 1)
- EXTL3 (exostosin like glycosyltransferase 3)
- FOXE3 (forkhead box E3)
- FOXJ2 (forkhead box J2)
- JAG1 (jagged canonical Notch ligand 1)
- MMP9 (matrix metallopeptidase 9)
- MSX1 (msh homeobox 1)
- RHOB (ras homolog family member B)
- SHOC2 (SHOC2 leucine rich repeat scaffold protein)
- SPRED1 (sprouty related EVH1 domain containing 1)
- SPRED2 (sprouty related EVH1 domain containing 2)
- SPRY1 (sprouty RTK signaling antagonist 1)
- SPRY2 (sprouty RTK signaling antagonist 2)
- SRSF6 (serine and arginine rich splicing factor 6)
- ZEB1 (zinc finger E-box binding homeobox 1)

Identifier: GO:0030857
Synonyms: down regulation of epithelial cell differentiation; down-regulation of epithelial cell differentiation; downregulation of epithelial cell differentiation
Parent terms: is a regulation of epithelial cell differentiation; is a negative regulation of cell differentiation
Regulates: negatively regulates epithelial cell differentiation
Child terms with annotated genes: inhibition of neuroepithelial cell differentiation (1); negative regulation of endothelial cell differentiation (5); negative regulation of epidermal cell differentiation (4); negative regulation of lens fiber cell differentiation (5); negative regulation of epithelial cell differentiation involved in kidney development (2)
